Organism: Homo sapiens
Source: Human Reference Atlas ASCT+B tables
Organ: allen brain
References: Siletti, Kimberly et al. 2022. "Transcriptomic diversity of cell types across the adult human brain." bioRxiv. https://doi.org/10.1101/2022.10.12.511898; https://doi.org/10.1101/2022.10.12.511898

Gene markers (3):
HOXB3, NR4A2, TACR3

Cell type: Splat_386, allen brain
Located in: medulla oblongata
